Organism: Homo sapiens
Source: miEAA, miRTarBase mature

microRNAs (177):
hsa-let-7a-3p, hsa-let-7a-5p, hsa-let-7b-5p, hsa-miR-106b-5p, hsa-miR-1199-5p, hsa-miR-1200, hsa-miR-1228-3p, hsa-miR-1237-3p, hsa-miR-124-3p, hsa-miR-1248, hsa-miR-1249-5p, hsa-miR-1252-5p, hsa-miR-1255a, hsa-miR-1255b-5p, hsa-miR-1263, hsa-miR-1277-5p, hsa-miR-1297, hsa-miR-130a-3p, hsa-miR-130b-3p, hsa-miR-138-1-3p, hsa-miR-145-3p, hsa-miR-1468-3p, hsa-miR-146a-5p, hsa-miR-154-5p, hsa-miR-155-5p,
hsa-miR-15a-5p, hsa-miR-15b-5p, hsa-miR-16-1-3p, hsa-miR-16-5p, hsa-miR-17-5p, hsa-miR-182-5p, hsa-miR-185-5p, hsa-miR-191-5p, hsa-miR-192-3p, hsa-miR-195-5p, hsa-miR-196a-5p, hsa-miR-198, hsa-miR-19a-3p, hsa-miR-19b-3p, hsa-miR-203a-5p, hsa-miR-206, hsa-miR-20a-5p, hsa-miR-2114-3p, hsa-miR-2392, hsa-miR-2682-3p, hsa-miR-26a-5p, hsa-miR-26b-5p, hsa-miR-29a-3p, hsa-miR-29b-3p, hsa-miR-29c-3p,
hsa-miR-301a-3p, hsa-miR-301b-3p, hsa-miR-302a-3p, hsa-miR-302b-3p, hsa-miR-302c-3p, hsa-miR-302d-3p, hsa-miR-302e, hsa-miR-3074-5p, hsa-miR-30c-5p, hsa-miR-3125, hsa-miR-3134, hsa-miR-3163, hsa-miR-3173-3p, hsa-miR-3200-5p, hsa-miR-320a-3p, hsa-miR-324-3p, hsa-miR-335-5p, hsa-miR-33a-3p, hsa-miR-340-3p, hsa-miR-340-5p, hsa-miR-342-3p, hsa-miR-3613-3p, hsa-miR-3616-3p, hsa-miR-3666, hsa-miR-3672,
hsa-miR-372-3p, hsa-miR-373-3p, hsa-miR-378a-3p, hsa-miR-378a-5p, hsa-miR-382-5p, hsa-miR-3916, hsa-miR-3976, hsa-miR-423-5p, hsa-miR-424-5p, hsa-miR-4275, hsa-miR-4295, hsa-miR-4303, hsa-miR-4306, hsa-miR-4428, hsa-miR-4434, hsa-miR-4436a, hsa-miR-4465, hsa-miR-4503, hsa-miR-4510, hsa-miR-4516, hsa-miR-4521, hsa-miR-4524a-3p, hsa-miR-4524a-5p, hsa-miR-4524b-5p, hsa-miR-454-3p,
hsa-miR-4644, hsa-miR-4668-3p, hsa-miR-4668-5p, hsa-miR-4709-3p, hsa-miR-4779, hsa-miR-4795-5p, hsa-miR-497-5p, hsa-miR-5000-3p, hsa-miR-503-5p, hsa-miR-505-3p, hsa-miR-5192, hsa-miR-519a-3p, hsa-miR-519b-3p, hsa-miR-519c-3p, hsa-miR-520a-3p, hsa-miR-520b-3p, hsa-miR-520c-3p, hsa-miR-520d-3p, hsa-miR-520e-3p, hsa-miR-541-5p, hsa-miR-545-5p, hsa-miR-548aj-5p, hsa-miR-548aw, hsa-miR-548c-3p, hsa-miR-548f-5p,
hsa-miR-548g-5p, hsa-miR-548x-5p, hsa-miR-5692a, hsa-miR-5692b, hsa-miR-5692c, hsa-miR-5697, hsa-miR-5703, hsa-miR-603, hsa-miR-610, hsa-miR-6127, hsa-miR-6129, hsa-miR-6130, hsa-miR-6133, hsa-miR-615-3p, hsa-miR-646, hsa-miR-6501-5p, hsa-miR-6505-5p, hsa-miR-656-3p, hsa-miR-663b, hsa-miR-665, hsa-miR-6730-3p, hsa-miR-6744-5p, hsa-miR-6751-3p, hsa-miR-6760-5p, hsa-miR-6765-3p,
hsa-miR-6770-5p, hsa-miR-6772-3p, hsa-miR-6781-3p, hsa-miR-6792-5p, hsa-miR-6797-5p, hsa-miR-6823-3p, hsa-miR-6827-3p, hsa-miR-6828-5p, hsa-miR-6838-5p, hsa-miR-6847-5p, hsa-miR-6859-5p, hsa-miR-6864-3p, hsa-miR-6868-3p, hsa-miR-6878-5p, hsa-miR-6891-5p, hsa-miR-7152-5p, hsa-miR-744-3p, hsa-miR-765, hsa-miR-7849-3p, hsa-miR-8063, hsa-miR-8064, hsa-miR-8083, hsa-miR-877-3p, hsa-miR-877-5p, hsa-miR-890,
hsa-miR-96-5p, hsa-miR-98-5p

microRNA set: CCND2
